# LINC02026

Organism: Homo sapiens
Source: Enrichr library lncHUB lncRNA Co-Expression
Set type: genes whose expression correlates most with the named gene across public RNA-seq samples
Resource: https://amp.pharm.mssm.edu/lnchub/

Genes (100):
- ATP6V1E2 (ATPase H+ transporting V1 subunit E2)
- TK1 (thymidine kinase 1)
- FLAD1 (flavin adenine dinucleotide synthetase 1)
- CRIPT (CXXC repeat containing interactor of PDZ3 domain)
- TBCCD1 (TBCC domain containing 1)
- MLX (MAX dimerization protein MLX)
- XXYLT1 (xyloside xylosyltransferase 1)
- PMF1 (polyamine modulated factor 1)
- CHAC2 (ChaC glutathione specific gamma-glutamylcyclotransferase 2)
- AKR1C2 (aldo-keto reductase family 1 member C2)
- RNF181 (ring finger protein 181)
- DDOST (dolichyl-diphosphooligosaccharide--protein glycosyltransferase non-catalytic subunit)
- PDCD10 (programmed cell death 10)
- SMUG1 (single-strand-selective monofunctional uracil-DNA glycosylase 1)
- TMEM14B (transmembrane protein 14B)
- STYXL1 (serine/threonine/tyrosine interacting like 1)
- AUP1 (AUP1 lipid droplet regulating VLDL assembly factor)
- SDHAF3 (succinate dehydrogenase complex assembly factor 3)
- RPN1 (ribophorin I)
- BOLA1 (bolA family member 1)
- DPY30 (dpy-30 histone methyltransferase complex regulatory subunit)
- CHEK2 (checkpoint kinase 2)
- TMEM14A (transmembrane protein 14A)
- TMEM39A (transmembrane protein 39A)
- ACAD9 (acyl-CoA dehydrogenase family member 9)
- PIR (pirin)
- SLA2 (Src like adaptor 2)
- TIMMDC1 (translocase of inner mitochondrial membrane domain containing 1)
- METTL23 (methyltransferase 23, arginine)
- TALDO1 (transaldolase 1)
- PCGF1 (polycomb group ring finger 1)
- DGUOK (deoxyguanosine kinase)
- ORMDL2 (ORMDL sphingolipid biosynthesis regulator 2)
- ATRAID (all-trans retinoic acid induced differentiation factor)
- POLR2H (RNA polymerase II, I and III subunit H)
- WDR53 (WD repeat domain 53)
- LEKR1 (leucine, glutamate and lysine rich 1)
- IAH1 (isoamyl acetate hydrolyzing esterase 1 (putative))
- RPL39L (ribosomal protein L39 like)
- MRPL24 (mitochondrial ribosomal protein L24)
- PANX2 (pannexin 2)
- ASCC2 (activating signal cointegrator 1 complex subunit 2)
- SNAPIN (SNAP associated protein)
- CKS1B (CDC28 protein kinase regulatory subunit 1B)
- RNF7 (ring finger protein 7)
- ACTL6A (actin like 6A)
- TPRA1 (transmembrane protein adipocyte associated 1)
- JTB (jumping translocation breakpoint)
- TLCD1 (TLC domain containing 1)
- MOGS (mannosyl-oligosaccharide glucosidase)
- RPL35A (ribosomal protein L35a)
- DNAJC19 (DnaJ heat shock protein family (Hsp40) member C19)
- MIX23 (mitochondrial matrix import factor 23)
- SLC50A1 (solute carrier family 50 member 1)
- MRPL47 (mitochondrial ribosomal protein L47)
- STMP1 (short transmembrane mitochondrial protein 1)
- AKR1C3 (aldo-keto reductase family 1 member C3)
- RAB5IF (RAB5 interacting factor)
- DNAJB11 (DnaJ heat shock protein family (Hsp40) member B11)
- POLE4 (DNA polymerase epsilon 4, accessory subunit)
- BOLA3 (bolA family member 3)
- NDUFB5 (NADH:ubiquinone oxidoreductase subunit B5)
- PDIA6 (protein disulfide isomerase family A member 6)
- KRTCAP3 (keratinocyte associated protein 3)
- MAP3K13 (mitogen-activated protein kinase kinase kinase 13)
- HAX1 (HCLS1 associated protein X-1)
- C2orf68 (chromosome 2 open reading frame 68)
- EDEM2 (ER degradation enhancing alpha-mannosidase like protein 2)
- DNASE2 (deoxyribonuclease 2, lysosomal)
- SEC22A (SEC22 homolog A, vesicle trafficking protein)
- TGIF2-RAB5IF (TGIF2-RAB5IF readthrough)
- MRPS22 (mitochondrial ribosomal protein S22)
- ABT1 (activator of basal transcription 1)
- PRDX1 (peroxiredoxin 1)
- NAXE (NAD(P)HX epimerase)
- COA6 (cytochrome c oxidase assembly factor 6)
- MTX1 (metaxin 1)
- PLEKHF1 (pleckstrin homology and FYVE domain containing 1)
- MED8 (mediator complex subunit 8)
- MRPL3 (mitochondrial ribosomal protein L3)
- TMEM41A (transmembrane protein 41A)
- MMACHC (metabolism of cobalamin associated C)
- CCDC142 (coiled-coil domain containing 142)
- POP7 (POP7 ribonuclease P/MRP subunit)
- GPN1 (GPN-loop GTPase 1)
- DTYMK (deoxythymidylate kinase)
- ATP6V1C2 (ATPase H+ transporting V1 subunit C2)
- MRPL14 (mitochondrial ribosomal protein L14)
- PNO1 (partner of NOB1 homolog)
- PARL (presenilin associated rhomboid like)
- NCBP2AS2 (NCBP2 antisense 2 (head to head))
- HTATIP2 (HIV-1 Tat interactive protein 2)
- LSG1 (large 60S subunit nuclear export GTPase 1)
- GCLM (glutamate-cysteine ligase modifier subunit)
- TSEN15 (tRNA splicing endonuclease subunit 15)
- ALG3 (ALG3 alpha-1,3- mannosyltransferase)
- AKR1C1 (aldo-keto reductase family 1 member C1)
- ALG1L1P (ALG1 like 1, pseudogene)
- RFC4 (replication factor C subunit 4)
- PDIA4 (protein disulfide isomerase family A member 4)
